HP_TETRAPARESIS
Homo sapiens, MSigDB 2026.2.Hs, Human Phenotype Ontology

Tetraparesis. Weakness of all four limbs. [https://orcid.org/0000-0002-0736-9199]

Exact source: HP:0002273

Members (138):
AASS, ABCD1, ADAR, AFF3, AGTPBP1, AHDC1, AIFM1, ALG3, ALS2, APOE, ARFGEF2, ARX, ATP1A2, ATP1A3, ATP5F1A, ATP6V1A, AUH, BSCL2, C9orf72, CA2, CACNA1A, CARS2, CHCHD10, COA8, COL4A1,
COL4A2, DNM1L, DYM, EARS2, EIF2S3, EIF4A2, ELFN1, ERLIN2, ESAM, EXOSC8, FA2H, FAR1, FBLN1, FUS, GAD1, GALC, GBE1, GJA1, GM2A, GSS, GTF3C3, GTPBP1, GTPBP2, GUF1, HINT1,
HSD17B10, IFIH1, INPP4A, KCNJ6, KCNQ2, L2HGDH, LIMS2, LIPT1, LIPT2, LMNB1, LMX1B, LRP4, LSM7, LYRM7, MED16, MFSD2A, MOCS1, MRAP, MRM2, MT-ATP6, MT-TL2, NAA60, NAXE, NDUFS3, NEK1,
NEXMIF, NFU1, NMNAT1, NOTCH3, NUP54, NUP62, OPA1, PAFAH1B1, PDHX, PHACTR1, PLA2G6, PLP1, PNP, POLG, POLR3K, PPOX, PRDM8, PRPS1, PRUNE1, PSAP, PSAT1, PSEN1, PTPMT1, REEP1, RERE,
RHOBTB2, RNU7-1, RRP12, SARDH, SCN2A, SDHA, SDHAF1, SDHB, SDHD, SLC18A2, SLC19A3, SLC1A2, SLC1A3, SLC25A10, SLC2A1, SLC35A2, SMC1A, SNAPC4, SOD1, SOX4, SQSTM1, STAMBP, STXBP1, TACO1, TARDBP,
TBCE, TBK1, TMEM222, TMEM63B, TNFRSF11A, TNR, TRAPPC4, TUBB2B, UCHL1, UGP2, UNC13A, VCP, WDR62
